# GOBP_STRIATED_MUSCLE_CELL_DIFFERENTIATION

Organism: Homo sapiens
Source: MSigDB 2026.2.Hs, GO biological process

striated muscle cell differentiation

Members (273):
MIR208A, SYNPO2L, BHLHA15, CAPN2, RGS4, DKK1, RPL6, KDM6B, KAT2A, CASQ1, MYLK3, MIR19A, MYBPC3, MYBPC2, RPL34, CD9, RPL9, ERVW-1, PPP3CB, RPL23, MYEF2, EDN1, HDAC5, NEURL2, CFLAR,
RPL35A, ACVR1, YY1, GATA4, BHLHE41, ADAM12, SIX4, MIR499A, NACA, TNNT2, FLII, RPLP1, PROX1, TMEM119, MIR206, RPL14, POPDC1, XBP1, EFNB2, NKX2-6, NRAP, AKAP6, RPL27, CARMN, CXADR,
CDK1, CTDP1, ACTA1, RPL17, MYOCD, SMAD4, MIR590, CBY1, LMOD2, SORT1, MIR195, CASQ2, PDGFRA, MIR204, FBXO22, RPL36, PIEZO1, CACYBP, MYBPC1, RPL10, ACTC1, DLL1, ADAMTS5, MAPK14, NPPA,
MIR133B, CHUK, PTGFRN, EHD2, TMEM182, OBSCN, TCAP, ATP11A, IRX3, TBX1, ADGRB3, G6PD, MYL9, TNNT3, CALR, CD53, MYBPH, OBSL1, ANKRD1, ISL1, ITGB1, LMOD3, RPL13A, MAML1, RYR1,
MYF5, CASP7, PPP3CA, RPL11, FHL2, WNT3A, MIR199A1, MYOZ3, NPHS1, PLEKHO1, POPDC3, CAV3, MIR222, CCNB1, SORBS2, MYORG, TOMM70, SDC1, CACNA1H, RPL38, RPL10A, CD81, VEGFA, WDR1, HDAC9,
RPL4, KLHL41, RBM24, RPL5, PDLIM5, AVPR1A, RPL18A, IGF1, POPDC2, BMP2, TPM1, RPL35, MYOZ2, RPL7, HDAC4, NRG1, CSRP1, MYOM2, CCN3, RPLP2, SIK1, MYH11, MIR133A1, MYMK, RPL19,
FOXP1, MIR1-1, LMOD1, FHOD3, MIR23A, PGM5, FZD7, KCNH1, SELENON, RIPOR2, CEACAM5, SCGB3A1, RPL3L, GREM1, RPL18, RPL39, PDGFRB, MESP1, CAV2, MYOM3, NEBL, GSK3B, SIRT6, MIR24-1, CSRP2,
MEIS1, PRKD1, MYOZ1, MMP14, FRS2, KLHL40, DMPK, MYH6, MYL2, SKI, RPL27A, CSRP3, WT1, TMOD1, TNNT1, TBX5, RPL30, ACTN3, ALPK3, RPL13, RPL31, RPL12, MYPN, DOCK2, RPL32,
RPLP0, RPL41, RPL23A, MIR200B, NOTCH1, AKAP13, CAPN3, SHOX2, ASB2, UBA52, TGFB1, CNTNAP1, MIR19B1, ADPRHL1, TMOD4, CASP3, RPL21, RPL15, HEY2, RPL36A, MTLN, DOCK5, TBX18, MEF2C, SLC8A1,
CYP26B1, RPL8, MYMX, COL6A1, ADGRB1, FLNC, RPL29, KRT19, FER1L5, NKX2-5, RPL28, ACTN2, KRT8, NEB, BDNF, TBX3, MYH3, ADAMTS15, MYOG, RGS2, EHD1, MYF6, TTN, ERVFRD-1, RPL7A,
MYOM1, MYOD1, ARRB2, PAK1, BMP4, NOS1, TMOD2, DOCK1, GSK3A, LRRC10, SOX6, RPL37A, BMP10, PRICKLE1, BMPR1A, RPL24, RPL37, SMYD1, MIR199B, ALPK2, PLEC, TMOD3, PPARA

Exact source: GO:0051146
